SOX14 (SRY-box transcription factor 14)
Homo sapiens, ChEA3 tissue library, skin

Content: genes co-expressed with the factor in samples of this tissue

Co-expressed genes (300):
RP11-510M2.4, CER1, DPPA5, MAGEB17, NODAL, MRPL50P1, LEFTY1, RP11-240B13.2, LEFTY2, SPATA8, SEMA6A, RP11-360K13.2, NTS, SLC25A3P1, RBM46, PRDM14, RP11-277E18.2, RP11-168P6.2, NANOGP8, CALB1, SPATA16, KLKB1, C13orf42, RPS6P12, PPP1R3B,
TUBB2B, VASH2, RAB17, ABHD12B, OGDHL, RPL39L, FZD5, CRIPTO, GOLGA6D, DMRTB1, TUNAR, NANOG, RP13-362E11.3, ALG1L7P, TRIM71, CECR2, OR3A2, SALL4, CDCA4P3, GDF3, PLAAT5, JARID2, RP11-397K18.1, NANOGP2, N4BP3,
ZNF525, BEND4, CNTNAP2, AC104131.1, LIN28A, JADE1, UTF1, CRYGB, ADD2, IL17RD, FGFR4, DPPA4, LIN28B, ACVR2B, KIF1A, TSPEAR, CALCR, ARID3B, TET1, PIM2, USP28, MDN1, TRIML2, ZIC3, CRYGEP,
ZSCAN10, NMRK2, C4orf51, GALNT17, RASL11B, DPPA2, CRIP3, ADCY8, ZDHHC19, C19orf84, PDZD4, SNRPN, BCRP9, TAFA4, CTC-550B14.10, SYT1, DNMT3B, GRID2, PIPOX, MYCLP1, PIWIL2, DPEP3, SCN4A, BNIP3P9, UGT3A1,
ZFP42, LARP7, CTD-2561J22.2, VRTN, OR52A1, ZNF90, SEPHS1, NNAT, MTRNR2L4, RP5-1155K23.4, PIF1, RP11-114H24.2, OR5H5P, GLDC, KIF5C, CBS, ZNF483, RIT2, USP44, KIRREL2, PODXL, JPH3, RTL4, IGSF21, BNIP3P22,
FAM169A, CACNA1I, RP11-284L19.1, RCOR2, SYT6, TRIM24, C16orf96, EPHA1, CCDC92B, ZNF204P, NLN, DACT1, SLC2A14, ADCY5, ZNF850, LA16C-349E11.1, ZNF589, RP11-554D14.2, MCRIP2P1, RPRM, FGF4, GABRB3, RP11-47A17.2, HHLA1, FAM131B,
SLC2A3, NKX1-2, PCDHAC1, KHDC3L, IGF2BP1, CLDN6, LRFN5, B3GNT7, WNK3, CBX2, ABCB10P1, PLA2G3, NDUFB8P1, PHC1, SINHCAF, UNC5D, PROKR1, ROR1, ZNF724, AC124312.1, AASS, YBX2, NR5A2, GFPT2, RAC3,
TERF1, FRAT2, GOLGA6C, RAB11FIP4, KLF18, ENTREP1, ZNF121, ALPL, LHFPL1, L1TD1, IQGAP2, RP1-302G2.5, FGF19, GAL3ST3, PDE9A, ADCY2, RIMS4, KLHDC7A, PALD1, MTND2P14, FXYD7, NLRP2, ZNF732, CD200, GLS2,
NPY2R, LRRC37A12P, MTCO3P35, NIPSNAP1, FIMP1, PRM1, SLC6A6, QTRT1P1, ZNF398, SLC7A3, TCL1B, UGP2, CENPVL1, RP11-141O19.1, NUTM1, PRKCQ, AC012078.2, NR6A1, LAMC3, MFSD6L, CAMKV, TNNI3, MAGEL2, PHC1P1, RP11-667M19.9,
CHST4, VAT1L, TEK, MAP2K1P1, ATCAY, GH2, RNF2P1, H1-3, TRIM28, SNAI3, UNC13A, FTH1P14, SCAMP5, SALL2, KIF26A, RP3-425C14.7, CPNE9, STOX2, DBNDD1, DCP2, FAM220CP, MAGEA13P, PRSS44P, TUBB2A, KLHL23,
TBXT, MSH2, ALPK3, ARRB1, SALL3, KDM1A, ITPRID1, H3C11, GABRQ, GRPR, STRBP, RAB20, GCNT2, LAPTM4B, ANKRD24, HNRNPDLP4, HLA-DPB2, ANKRD18CP, RASGRF2, TEX15, PKIB, TSPAN33, ADGRL1, CHST8, GHRHR,
PFAS, ABCB10P3, CRMP1, MSANTD3-TMEFF1, IGLON5, HRH3, MYCN, CTD-2537I9.19, PRSS46P, LY6L, KNOP1, STK26, DPYSL3, DCAF12L1, NUDT10, LOC102724560, SMPDL3B, GABRA5, MAD2L2, TBX22, NAP1L3, PGM1, RIMS3, SOX2, PALM3
